PXK (PX domain containing serine/threonine kinase like)
Homo sapiens, KEA3, HIPPIE library

Content: binding partners from HIPPIE

Interacting proteins (14):
- TMC6 (transmembrane channel like 6)
- ALYREF (Aly/REF export factor)
- PIK3R1 (phosphoinositide-3-kinase regulatory subunit 1)
- USP48 (ubiquitin specific peptidase 48)
- CLEC14A (C-type lectin domain containing 14A)
- TFRC (transferrin receptor)
- EEA1 (early endosome antigen 1)
- EDNRB (endothelin receptor type B)
- FLNB (filamin B)
- LAMP2 (lysosome associated membrane protein 2)
- CCKBR (cholecystokinin B receptor)
- ACTBL2 (actin beta like 2)
- GPRC5C (G protein-coupled receptor class C group 5 member C)
- HNRNPA0 (heterogeneous nuclear ribonucleoprotein A0)
